Compound: PD089652
Species: Homo sapiens
Database: Probes & Drugs

Targets (10):
- SLC6A3 (solute carrier family 6 member 3): cellular pActivity 5.83
- CHRNB2 (cholinergic receptor nicotinic beta 2 subunit): cellular pActivity 7.72
- CHRNA4 (cholinergic receptor nicotinic alpha 4 subunit): cellular pActivity 7.77
- CHRNG (cholinergic receptor nicotinic gamma subunit): cellular pActivity 7.96
- CHRND (cholinergic receptor nicotinic delta subunit): cellular pActivity 7.96
- SLC6A2 (solute carrier family 6 member 2): cellular pActivity 5.21
- CHRNB1 (cholinergic receptor nicotinic beta 1 subunit): cellular pActivity 7.96
- CHRNA3 (cholinergic receptor nicotinic alpha 3 subunit): cellular pActivity 8.82
- CHRNA1 (cholinergic receptor nicotinic alpha 1 subunit): cellular pActivity 7.96
- CHRNB4 (cholinergic receptor nicotinic beta 4 subunit): cellular pActivity 8.82
